Organism: Homo sapiens
Source: Human Phenotype Ontology gene annotations

Genes with this phenotype in their diseases (20):
- LBR (lamin B receptor): Reynolds Syndrome (OMIM:613471)
- PSKH1 (protein serine kinase H1): cholestasis, progressive familial intrahepatic, 13 (OMIM:620962, 3/3)
- TNPO3 (transportin 3): Primary biliary cholangitis (ORPHA:186, very frequent)
- IRF5 (interferon regulatory factor 5): Primary biliary cholangitis (ORPHA:186, very frequent)
- POU2AF1 (POU class 2 homeobox associating factor 1): Primary biliary cholangitis (ORPHA:186, very frequent)
- DCDC2 (doublecortin domain containing 2): isolated neonatal sclerosing cholangitis (OMIM:617394)
- IL12A (interleukin 12A): Primary biliary cholangitis (ORPHA:186, very frequent)
- TGFB1 (transforming growth factor beta 1): cystic fibrosis (OMIM:219700)
- PKHD1 (PKHD1 ciliary IPT domain containing fibrocystin/polyductin): Caroli disease (ORPHA:53035, very rare)
- NPHP3 (nephrocystin 3): Meckel syndrome 7 (OMIM:267010, 2/7); Renal-Hepatic-Pancreatic Dysplasia 1 (OMIM:208540, 1/3)
- WDR35 (WD repeat domain 35): cranioectodermal dysplasia 2 (OMIM:613610)
- TNFSF15 (TNF superfamily member 15): Primary biliary cholangitis (ORPHA:186, very frequent)
- CFTR (CF transmembrane conductance regulator): cystic fibrosis (OMIM:219700)
- MMEL1 (membrane metalloendopeptidase like 1): Primary biliary cholangitis (ORPHA:186, very frequent)
- KRT18 (keratin 18): cirrhosis, familial (OMIM:215600, 1/5)
- FCGR2A (Fc gamma receptor IIa): cystic fibrosis (OMIM:219700)
- IL12RB1 (interleukin 12 receptor subunit beta 1): Primary biliary cholangitis (ORPHA:186, very frequent)
- ABCB4 (ATP binding cassette subfamily B member 4): Low phospholipid-associated cholelithiasis (ORPHA:69663, very rare)
- SPIB (Spi-B transcription factor): Primary biliary cholangitis (ORPHA:186, very frequent)
- IFT56 (intraflagellar transport 56): biliary, renal, neurologic, and skeletal syndrome (OMIM:619534, 1/6)

Phenotype: Biliary cirrhosis
Progressive destruction of the small-to-medium bile ducts of the intrahepatic biliary tree, which leads to progressive cholestasis and often end-stage liver disease.
Identifier: HP:0002613
Parent terms: is a Abnormal biliary tract morphology
